regulation of Ras protein signal transduction (GO:0046578)
Caenorhabditis elegans, WormEnrichr library GO Biological Process GeneRIF Predicted zscore

Set type: genes predicted for the term from their co-expression with genes already linked to it

Genes (200):
afd-1 agr-1 ags-3 apb-1 ark-1 arrd-4 atf-6 B0286.1 baz-2 bed-2 C05A9.2 C05D9.7 C05E11.3 C06A5.3 C06B8.7 C16H3.3 C17H11.6 C33D9.6 C34F6.9 C35E7.4 C52B9.8 cam-1 cbp-1 cdc-14 cec-1
ced-11 ceh-16 ceh-20 ceh-27 ceh-34 ceh-58 ceh-6 cey-1 chd-1 chd-7 cki-1 cls-3 cnt-2 coh-1 cst-1 cwn-2 daf-1 daf-19 dct-1 ddr-2 dhcr-7 din-1 dip-2 dpy-21 dpy-22
dpy-27 dsh-1 ebax-1 efn-4 egl-27 egl-30 egrh-3 ehs-1 elt-6 epc-1 exc-4 eya-1 F07C6.4 F09C8.2 F13C5.2 F14B4.1 F20C5.6 F26F12.3 F31A3.5 F33E2.5 F33G12.6 F35D2.3 F43G6.4 F47G4.4 F52G3.1
F52H2.1 F53B3.5 F57A8.1 F57G12.1 F58H1.5 F59C12.3 faxc-1 flcn-1 gldi-4 goa-1 grdn-1 grk-1 ham-2 hmg-1.1 hmp-1 hmr-1 hsf-1 igcm-3 igcm-4 ina-1 irx-1 K04B12.2 K09F5.6 K10C3.4 kal-1
klp-20 lat-1 ldb-1 let-19 let-418 let-502 let-526 let-607 lgl-1 lin-59 lron-11 lsy-12 lsy-22 M01B2.10 mab-20 magu-2 marc-4 mbk-2 mec-6 mec-8 mel-11 mig-10 mig-38 mix-1 miz-1
mnp-1 ncx-3 nfyb-1 nhr-20 nlr-1 nra-3 osg-1 pac-1 pbrm-1 pha-4 pis-1 pptr-1 pqn-21 pqn-41 pqn-80 prkl-1 pros-1 ptp-3 pxd-1 R04E5.8 R10E11.6 rabr-1 rgs-1 rgs-5 rig-4
rin-1 rnp-1 sax-3 scpl-3 sdn-1 set-16 set-19 set-20 skr-21 smp-1 snx-27 somi-1 sor-1 sox-2 spat-3 sto-1 sup-37 sur-2 swan-2 swsn-3 swsn-7 syd-2 syd-9 T02E9.5 T09B4.5
T23F11.4 T26C12.3 T28F4.1 tbx-2 tcl-2 tlp-1 tol-1 tres-1 tsp-17 ttbk-7 unc-62 unc-84 vab-1 vab-3 W03G11.4 wnk-1 Y119C1B.10 Y49A10A.2 Y71A12B.18 zag-1 zfp-1 zig-10 ZK287.1 ZK484.3 ZK512.1
